# positive regulation of transcription by transcription factor localization

Organism: Saccharomyces cerevisiae S288C
Source: Gene Ontology annotations
Aspect: biological process
Evidence codes: IMP mutant phenotype

Any process that activates or increases the frequency, rate or extent of DNA-dependent transcription using a mechanism that involves the localization of a transcription factor.

Genes annotated directly (1):
- CDC55 (protein phosphatase 2A regulatory subunit CDC55): involved in, IMP (has input HSP12) PMID:23275436; IMP (has input CTT1) PMID:23275436; IMP (has input PGM2) PMID:23275436; IMP (part of cellular hyperosmotic salinity response; has input MSN2) PMID:23275436

Identifier: GO:0061586
Parent terms: is a intracellular protein localization; is a positive regulation of DNA-templated transcription
